Organism: Homo sapiens
Source: Harmonizome dataset DISEASES Experimental Gene-Disease Association Evidence Scores
Set type: disease
Association: gene-disease associations by integrating evidence from experimental studies
Measurement: genetic association by data aggregation from genome-wide association and other genetic association studies

Genes (55):
AR HLA-DQA2 RAET1L NOTCH4 ULBP3 PAX1 CTLA4 HDAC9 IL2RA VWA7 ICOS WHR1 TARDBP CFB SPPL2C TNXB ATF6B SETBP1 IL21 ERBB3 IKZF4 HLA-DOB SUOX BLTP1 RPS26
EHMT2 HLA-DQA1 RAB5B BAG6 SKIC2 CCDC88B ADAD1 MICA STX17 CDK2 IL2 BAD PTPN2 IER3 SLC44A4 LY6G6C MPIG6B PRDX5 MUCL3 APOM RPS6KA4 C6orf15 IL13 PFKFB3 HSPA1L
PRRC2A RASAL2 SPTLC1 ZNF407 CAMTA1

Gene set: alopecia
A hypotrichosis that is characterized by a loss of hair from the head or body. (Human Disease Ontology, DOID_987)
